HEBP1 (Homo sapiens): relations recorded in curated interaction databases

HEBP1 interacts with AKR1B1 (BioGRID) [PMID 31536960]; BOLA3 (BioGRID) [PMID 31536960]; BSG (BioGRID) [PMID 34709727]; C15orf48 (BioGRID) [PMID 27499296]; COQ9 (BioGRID) [PMID 27499296]; COTL1 (BioGRID) [PMID 26344197]; CRABP2 (BioGRID) [PMID 35831314]; DECR1 (BioGRID) [PMID 31536960]; DHX36 (BioGRID) [PMID 22939629]; GAMT (BioGRID) [PMID 35831314]; GNPAT (BioGRID) [PMID 31536960]; GSTO1 (BioGRID) [PMID 31536960]; HSPA1A (BioGRID) [PMID 32687490]; HSPA1B (BioGRID) [PMID 32687490]; HSPA7 (BioGRID) [PMID 32687490]; HSPA8 (BioGRID) [PMID 32687490]; ISOC1 (BioGRID) [PMID 35831314]; LGALS3 (BioGRID) [PMID 31536960]; MAX (BIND) [PMID 12808131]; MYC (BIND) [PMID 12808131]; PCBP1 (BioGRID) [PMID 26344197]; PGD (BioGRID) [PMID 31536960]; PPIA (BioGRID) [PMID 31536960]; PYURF (BioGRID) [PMID 31536960]; S100A6 (BioGRID) [PMID 26344197].
HEBP1 interacts with SNX3 (BioGRID) [PMID 26344197]; TMSB4X (BioGRID) [PMID 35831314]; TRIM67 (BioGRID) [PMID 36215168]; UBE2L3 (BioGRID) [PMID 26344197].